# GOBP_NEGATIVE_REGULATION_OF_SYNCYTIUM_FORMATION_BY_PLASMA_MEMBRANE_FUSION

Organism: Mus musculus
Source: MSigDB 2026.2.Mm, GO biological process

negative regulation of syncytium formation by plasma membrane fusion

Members (55):
- Cflar (CASP8 and FADD-like apoptosis regulator)
- Cxcl10 (C-X-C motif chemokine ligand 10)
- Il36g (interleukin 36G)
- Nfe2 (nuclear factor, erythroid derived 2)
- Rapgef3 (Rap guanine nucleotide exchange factor (GEF) 3)
- Rpl10 (ribosomal protein L10)
- Rpl10a (ribosomal protein L10A)
- Rpl11 (ribosomal protein L11)
- Rpl12 (ribosomal protein L12)
- Rpl13 (ribosomal protein L13)
- Rpl13a (ribosomal protein L13A)
- Rpl14 (ribosomal protein L14)
- Rpl15 (ribosomal protein L15)
- Rpl17 (ribosomal protein L17)
- Rpl18 (ribosomal protein L18)
- Rpl18a (ribosomal protein L18A)
- Rpl19 (ribosomal protein L19)
- Rpl21 (ribosomal protein L21)
- Rpl23 (ribosomal protein L23)
- Rpl23a (ribosomal protein L23A)
- Rpl24 (ribosomal protein L24)
- Rpl26 (ribosomal protein L26)
- Rpl27 (ribosomal protein L27)
- Rpl27a (ribosomal protein L27A)
- Rpl28 (ribosomal protein L28)
- Rpl29 (ribosomal protein L29)
- Rpl30 (ribosomal protein L30)
- Rpl31 (ribosomal protein L31)
- Rpl32 (ribosomal protein L32)
- Rpl34 (ribosomal protein L34)
- Rpl35 (ribosomal protein L35)
- Rpl35a (ribosomal protein L35A)
- Rpl36 (ribosomal protein L36)
- Rpl36a (ribosomal protein L36A)
- Rpl37 (ribosomal protein L37)
- Rpl37a (ribosomal protein L37a)
- Rpl38 (ribosomal protein L38)
- Rpl39 (ribosomal protein L39)
- Rpl3l (ribosomal protein L3-like)
- Rpl4 (ribosomal protein L4)
- Rpl41 (ribosomal protein L41)
- Rpl5 (ribosomal protein L5)
- Rpl6 (ribosomal protein L6)
- Rpl7 (ribosomal protein L7)
- Rpl7a (ribosomal protein L7A)
- Rpl8 (ribosomal protein L8)
- Rpl9 (ribosomal protein L9)
- Rplp0 (ribosomal protein lateral stalk subunit P0)
- Rplp1 (ribosomal protein lateral stalk subunit P1)
- Rplp2 (ribosomal protein lateral stalk subunit P2)
- Stat1 (signal transducer and activator of transcription 1)
- Syna (syncytin a)
- Synb (syncytin b)
- Tmem182 (transmembrane protein 182)
- Uba52 (ubiquitin A-52 residue ribosomal protein fusion product 1)

Exact source: GO:0034242
